Ctf18 RFC-like complex
Arabidopsis thaliana, Gene Ontology annotations

A heptameric complex related to replication factor C, which loads the DNA polymerase processivity factor proliferating cell nuclear antigen (PCNA) onto DNA and plays a vital role in chromosome cohesion. In Saccharomyces the subunits are known as Ctf18p, Rfc2p, Rfc3p, Rfc4p, Rfc5p, Dcc1p, and Ctf8p.

Identifier: GO:0031390
Synonyms: Ctf18-RFC; Ctf18-RLC; RFC (Ctf18)
Parent terms: is a nuclear protein-containing complex; part of chromosome
Aspect: cellular component
Evidence codes: IBA biological aspect of ancestor; IEA electronic annotation

Genes annotated directly (2):
- AT2G44580 (zinc ion binding protein): part of, IEA; IBA
- AT5G52220 (chromosome transmission fidelity-like protein): part of, IEA
